Organism: Mus musculus
Source: miEAA, GO Annotations indirect mature

microRNAs (39):
mmu-miR-669m-5p, mmu-miR-709, mmu-miR-466o-3p, mmu-miR-694, mmu-miR-490-5p, mmu-miR-466h-5p, mmu-miR-30e-5p, mmu-miR-1195, mmu-miR-466f-3p, mmu-miR-194-5p, mmu-miR-876-5p, mmu-miR-706, mmu-miR-329-3p, mmu-miR-19b-3p, mmu-miR-466i-5p, mmu-miR-362-3p, mmu-miR-124-3p, mmu-miR-377-3p, mmu-miR-1199-5p, mmu-miR-324-3p, mmu-miR-425-5p, mmu-miR-466k, mmu-miR-136-5p, mmu-miR-298-5p, mmu-miR-7b-5p,
mmu-miR-466j, mmu-miR-3089-5p, mmu-miR-669h-5p, mmu-miR-466d-5p, mmu-miR-707, mmu-miR-466i-3p, mmu-miR-466n-5p, mmu-miR-3473c, mmu-miR-466m-3p, mmu-miR-466m-5p, mmu-miR-363-5p, mmu-miR-149-5p, mmu-miR-466l-5p, mmu-miR-342-3p

microRNA set: leucine transport (GO:0015820)
